piccolo histone acetyltransferase complex
Danio rerio, Gene Ontology annotations

A heterotrimeric H4/H2A histone acetyltransferase complex with a substrate preference of chromatin over free histones. It contains a subset of the proteins found in the larger NuA4 histone acetyltransferase complex; for example, the S. cerevisiae complex contains Esa1p, Yng2p, and Epl1p.

Identifier: GO:0032777
Parent terms: is a protein-containing complex
Aspect: cellular component
Evidence codes: IBA biological aspect of ancestor

Genes annotated directly (1):
- epc1a (enhancer of polycomb 1a): part of, IBA
